Organism: Xenopus laevis
Source: Gene Ontology annotations
Aspect: biological process
Evidence codes: ISS sequence or structural similarity

Genes annotated directly (1):
- has2.S (hyaluronan synthase 2 S homeolog): acts upstream of or within, ISS

GO term: endocardial cushion to mesenchymal transition
A transition where an endocardial cushion cell loses apical/basolateral polarity, severs intercellular adhesive junctions, degrades basement membrane components and becomes a migratory mesenchymal cell.
Identifier: GO:0090500
Parent terms: is a cardiac epithelial to mesenchymal transition
